Organism: Homo sapiens
Source: Enrichr library lncHUB lncRNA Co-Expression
Set type: genes whose expression correlates most with the named gene across public RNA-seq samples
Resource: https://amp.pharm.mssm.edu/lnchub/

Genes (100):
- YDJC (YdjC chitooligosaccharide deacetylase homolog)
- SLC29A2 (solute carrier family 29 member 2)
- SOD3 (superoxide dismutase 3)
- KRT8 (keratin 8)
- MAGEB1 (MAGE family member B1)
- UPK1B (uroplakin 1B)
- CT45A2 (cancer/testis antigen family 45 member A2)
- SAXO5 (stabilizer of axonemal microtubules 5)
- RPP25 (ribonuclease P/MRP subunit p25)
- CT45A9 (cancer/testis antigen family 45 member A9)
- GIP (gastric inhibitory polypeptide)
- ADIRF (adipogenesis regulatory factor)
- HYAL4 (hyaluronidase 4)
- AMY1B (amylase alpha 1B)
- CCDC51 (coiled-coil domain containing 51)
- XCR1 (X-C motif chemokine receptor 1)
- HES4 (hes family bHLH transcription factor 4)
- TMA7 (translation machinery associated 7 homolog)
- TIMM8B (translocase of inner mitochondrial membrane 8 homolog B)
- NXF3 (nuclear RNA export factor 3)
- PGP (phosphoglycolate phosphatase)
- LRATD1 (LRAT domain containing 1)
- DGUOK (deoxyguanosine kinase)
- CT45A10 (cancer/testis antigen family 45 member A10)
- H2AX (H2A.X variant histone)
- AXIN2 (axin 2)
- TMEM191C (transmembrane protein 191C)
- C5orf52 (chromosome 5 open reading frame 52)
- ID1 (inhibitor of DNA binding 1)
- CT45A1 (cancer/testis antigen family 45 member A1)
- TMEM191B (transmembrane protein 191B)
- HOXB8 (homeobox B8)
- TPBGL (trophoblast glycoprotein like)
- PSCA (prostate stem cell antigen)
- SPTSSB (serine palmitoyltransferase small subunit B)
- OR8G5 (olfactory receptor family 8 subfamily G member 5)
- AKR1B15 (aldo-keto reductase family 1 member B15)
- GPA33 (glycoprotein A33)
- NR6A1 (nuclear receptor subfamily 6 group A member 1)
- VSIG10 (V-set and immunoglobulin domain containing 10)
- REDIC1 (regulator of DNA class I crossover intermediates 1)
- OR2J3 (olfactory receptor family 2 subfamily J member 3)
- MAEL (maelstrom spermatogenic transposon silencer)
- PPP1R14D (protein phosphatase 1 regulatory inhibitor subunit 14D)
- KRABD1 (KRAB domain containing 1)
- SNRPB (small nuclear ribonucleoprotein polypeptides B and B1)
- MMP15 (matrix metallopeptidase 15)
- JRK (Jrk helix-turn-helix protein)
- UPK2 (uroplakin 2)
- PTGES2 (prostaglandin E synthase 2)
- TPTE (transmembrane phosphatase with tensin homology)
- RRP9 (ribosomal RNA processing 9, U3 small nucleolar RNA binding protein)
- ZNF511 (zinc finger protein 511)
- MTFMT (mitochondrial methionyl-tRNA formyltransferase)
- KIFC2 (kinesin family member C2)
- BMP4 (bone morphogenetic protein 4)
- TAC3 (tachykinin precursor 3)
- OR51B5 (olfactory receptor family 51 subfamily B member 5)
- AMY1C (amylase alpha 1C)
- FER (FER tyrosine kinase)
- MRGPRX2 (MAS related GPR family member X2)
- TEX13A (testis expressed 13A)
- C1QBP (complement C1q binding protein)
- FAM218A (family with sequence similarity 218 member A)
- RAB15 (RAB15, member RAS oncogene family)
- HYLS1 (HYLS1 centriolar and ciliogenesis associated)
- AEN (apoptosis enhancing nuclease)
- LINC02203 (long independently transcribed non-coding RNA 2203)
- ZDHHC3 (zDHHC palmitoyltransferase 3)
- MRPL16 (mitochondrial ribosomal protein L16)
- UPK1A (uroplakin 1A)
- STAMBPL1 (STAM binding protein like 1)
- OR51L1 (olfactory receptor family 51 subfamily L member 1)
- CNBD1 (cyclic nucleotide binding domain containing 1)
- ABHD12 (abhydrolase domain containing 12, lysophospholipase)
- CT45A8 (cancer/testis antigen family 45 member A8)
- SPCS1 (signal peptidase complex subunit 1)
- DDX4 (DEAD-box helicase 4)
- OR4N4 (olfactory receptor family 4 subfamily N member 4)
- PBX4 (PBX homeobox 4)
- GTSF1 (gametocyte specific factor 1)
- OR2B3 (olfactory receptor family 2 subfamily B member 3)
- MS4A13 (membrane spanning 4-domains A13)
- CT45A7 (cancer/testis antigen family 45 member A7)
- CT45A5 (cancer/testis antigen family 45 member A5)
- PHGR1 (proline, histidine and glycine rich 1)
- EFCAB8 (EF-hand calcium binding domain 8)
- DHRS2 (dehydrogenase/reductase 2)
- CT45A3 (cancer/testis antigen family 45 member A3)
- HS3ST6 (heparan sulfate-glucosamine 3-sulfotransferase 6)
- CT45A6 (cancer/testis antigen family 45 member A6)
- ACOXL (acyl-CoA oxidase like)
- FOXH1 (forkhead box H1)
- PAGE3 (PAGE family member 3)
- OR2AT4 (olfactory receptor family 2 subfamily AT member 4)
- AMY1A (amylase alpha 1A)
- ASCL2 (achaete-scute family bHLH transcription factor 2)
- ZNF44 (zinc finger protein 44)
- MRPS26 (mitochondrial ribosomal protein S26)
- RDM1 (RAD52 motif containing 1)

Set: LINC02089
